Organism: Homo sapiens
Source: TISSUES (Jensen lab), knowledge channel; confidence from 1 to 5
Aspect: BrendaTissueOBO

Genes annotated directly: confidence 4, UniProtKB-RC (24):
ABAT, ABCC8, C5orf63, CACNA1D, ECI2, GAD1, GAD2, GLP1R, HTATIP2, ICA1, IGF2BP2, ISL1, LOC440335, MAZ, NEK7, NKX6-1, PDX1, PFKP, PLA2G6, PTPRN, SCGN, SOX13, SPTLC2, VAPA

Term: pancreatic islet
Irregular microscopic structures scattered throughout the pancreas and comprising its endocrine part (the endocrine pancreas). In humans, they are composed of at least four types of cells: the alpha cells, which secrete glucagon; the beta cells, which are the most abundant and secrete insulin; the delta cells, which secrete somatostatin; and the PP cells, which secrete pancreatic polypeptide. Degeneration of the beta cells, whose secretion (insulin) is important in carbohydrate metabolism, is the major cause of type I diabetes mellitus.
Identifier: BTO:0000991
Parent terms: part of endocrine pancreas
